Relations of Homo sapiens ARID3B in MSigDB transcription factor motif sets, through Pathway Commons

ARID3B has its expression controlled by GATA1; JUN; LHX3; PDX1; PRRX2; VSX1.